microRNA set: FOXL1
Species: Homo sapiens
Database: miEAA, miRTarBase mature

microRNAs (35):
- hsa-miR-181a-5p
- hsa-miR-181b-5p
- hsa-miR-181c-5p
- hsa-miR-181d-5p
- hsa-miR-190a-3p
- hsa-miR-20a-3p
- hsa-miR-2276-5p
- hsa-miR-3177-5p
- hsa-miR-3183
- hsa-miR-329-3p
- hsa-miR-362-3p
- hsa-miR-3924
- hsa-miR-3941
- hsa-miR-410-3p
- hsa-miR-4262
- hsa-miR-4643
- hsa-miR-466
- hsa-miR-4686
- hsa-miR-4723-3p
- hsa-miR-4789-3p
- hsa-miR-493-5p
- hsa-miR-5011-5p
- hsa-miR-5195-5p
- hsa-miR-5580-3p
- hsa-miR-603
- hsa-miR-642a-5p
- hsa-miR-6516-3p
- hsa-miR-6728-3p
- hsa-miR-6729-3p
- hsa-miR-6769b-3p
- hsa-miR-6817-3p
- hsa-miR-6873-3p
- hsa-miR-6892-3p
- hsa-miR-7110-3p
- hsa-miR-8485
